Organism: Mus musculus
Source: Alliance of Genome Resources disease annotations
Evidence codes: IEA electronic annotation

Associated genes (1):
- Pex12 (peroxisomal biogenesis factor 12): implicated via orthology, IEA based on PEX12 (Hsa)

Disease: peroxisome biogenesis disorder 3B
A peroxisome biogenesis disorder that has material basis in homozygous or compound heterozygous mutation in the PEX12 gene on chromosome 17.
Identifier: DOID:0081241
Synonyms: PDB3B; Peroxisomal Biogenesis Disorder 3B; PEROXISOME BIOGENESIS DISORDER TYPE 3B
Parent terms: is a autosomal recessive disease; is a peroxisomal biogenesis disorder
